DHX36 (Homo sapiens): relations recorded in MSigDB transcription factor motif sets

DHX36 has its expression controlled by ATF2; ATF3; ATF4; CREB1; E4F1; ELK1; JUN; PAX3.